superpathway of serine and glycine biosynthesis I
Saccharomyces cerevisiae, YeastCyc, ConsensusPathDB

Genes (6):
SER1, SER2, SER3, SER33, SHM1, SHM2
